Organism: Homo sapiens
Source: ChEA3 tissue library, pancreas
Content: genes co-expressed with the factor in samples of this tissue

Co-expressed genes (300):
PLA2R1, PDPK2P, PLEC, C15orf62, TNRC18, UNC93B1, PLPP2, LTBP3, ATG2A, RHBDF1, ZNF341, HRH1, RTEL1-TNFRSF6B, DPP9, ARAP1, SBF1, TSC2, CPNE7, PLCD3, RIN1, PLXNB2, NUMA1, SLC12A9, SLC26A1, TOR4A,
FRMD8, CLCN7, DNASE1L2, KCNN4, SSH3, ZNF526, DDX11, STING1, PLOD3, PPAN-P2RY11, DHX34, H3-4, PARP3, OSBPL5, GRIN2D, PCNX3, ZNF707, OGFR, LRFN4, ANKMY1, EVPL, EHBP1L1, CAPN10, RP4-583P15.15, BRAT1,
TPCN1, JRK, LIME1, RP11-1212A22.1, ADGRE5, SLC2A4RG, SIPA1, XRCC3, FBXL8, ARHGAP27, ANAPC2, COL17A1, SLCO4A1, LTBR, RHBDF2, OBSCN, ARFRP1, CAPN15, SPTBN2, GHDC, CHPF, CLIP2, HSF1, PITPNM1, ADCY7,
TRIM56, NDOR1, EVI5L, LRP5, PML, INPPL1, NRBP2, LAMA5, FOXL1, LMF2, PLD2, RNF31, DIS3L2, FLYWCH1, CACTIN, WDR90, ZNF335, SPINT4, HGS, STPG3, MVP, ADAMTSL5, HFE, PKD1P6, INTS1,
TRMT2A, SLC26A6, MIGA2, SHROOM1, GGT1, FAM186B, TEKTIP1, SBNO2, NAB2, TELO2, CEP164, AGAP4, LRRC56, LRRC14, ESPNL, STAT6, ARAP3, MED15, SAMD10, SLC23A3, DHX58, ABHD16B, RHOT2, PKD1P1, PIEZO1,
PABPC1L, MROH6, ADM2, ITGA3, C2CD2L, HSD3B7, POLRMT, ZFP41, GLI4, CEP170B, ZFYVE28, BCAR1, MOV10, TOP3B, SH3BP2, RP11-927P21.4, ALDH16A1, E4F1, RTEL1, HELZ2, XYLT2, RP11-958N24.1, AGAP13P, HS3ST1, MAP3K11,
DDX51, PPP1R16A, HCAR1, CDC42EP2, TRABD, OR6L2P, POU5F1P4, ZDHHC11, MROH1, FCHSD1, PRSS53, SLAMF6P1, PROB1, AC004951.5, HDAC10, WDR81, GABRE, INF2, STK11IP, AC141586.5, MICALL2, RP11-33O4.2, STRA6, ABCC3, YRDCP2,
CICP18, ATP13A1, SLC1A5, TMCO6, ENGASE, NCOR2, CPSF1, TEPSIN, AP5Z1, SCNN1A, MYO18A, RP11-443F16.1, EML3, PTK6, DGKQ, GRK2, TRIOBP, MLKL, RTEL1P1, TONSL, SLC52A2, BRF1, SNAPC4, MED25, ALDH3B1,
HOXA13, DENND3, RP11-680G24.4, PLEKHH3, MTG2, SPOUT1, GJB4, AP2A1, TAF1C, TRMT61A, PC, IL15RA, AC097721.1, LIMK1, ADAM15, SIRT6, SDHAP2, ZNF276, TNK2, FBXL19, PNPLA6, SIX5, SCRIB, DTX2P1, KCNIP2,
BCAN, ABCD1, RBCK1, NUTM2G, ZMIZ2, BTBD2, HDAC7, RP5-979D14.1, RFX1, NAGPA, SLC27A1, FHOD1, ZDHHC8, JMJD7-PLA2G4B, FBXL6, TMC7, GSDMD, CRAT, UGT1A1, ADAMTS13, PCDH1, SCAMP4, TRIM11, DVL1, STK25,
TUBGCP6, FCSK, FBF1, ARFGAP1, UBALD1, PLXNA3, RECQL5, ACTMAP, TMEM259, ZGPAT, PARP10, SSTR5, RRAS, TMEM44, SLC8B1, CTC-250P20.2, DGLUCY, MNMIP1, ELFN2, CCHCR1, PRICKLE3, DRD4, RP11-956A19.1, MAPK8IP3, CRIPTOP5,
ZNF646, SLC68A2P, ARRDC1, PLCB3, CLCF1, SPDYE3, CENPT, TCIRG1, GGTLC5P, FASTK, TECPR1, FCHO1, LCAT, EME2, RNF207, SLC38A7, TUT1, ZFTRAF1, PHB1P5, NAPRT, LZTR1, ARHGAP39, CLK2, SLC12A4, CICP14

Transcription factor: PAX8 (paired box 8)
